# Brain GaMG BTO:0004860 GAMG R2

Organism: Homo sapiens
Source: Enrichr library ProteomicsDB 2020
Set type: proteins with high abundance in a cell line or tissue by mass spectrometry
Resource: https://www.proteomicsdb.org/

Genes (505):
ABHD12, ABLIM3, ACAT2, ACOT8, ACOT9, ACSL3, ACSL4, ACTR2, ADAT1, ADCK1, AFAP1L2, AGPAT4, AHDC1, AHR, AK1, AKAP10, AKR7A2, ALG2, ALG3, ALG6, ALKBH3, ALKBH7, ANO10, AP2A2, AP3M2,
AP5B1, APBB1, APMAP, APOBEC3B, APOBEC3C, APOBEC3F, ARF4, ARF5, ARF6, ARHGAP35, ARHGAP39, ARHGEF10, ARHGEF17, ARMC9, ARPC4, ARSA, ATG9A, ATP12A, ATP13A3, ATP2B4, ATP5MF, ATP6V1A, ATP7A, ATP9A, AXL,
B2M, B3GLCT, B4GALT7, BAG3, BARD1, BCOR, C11orf68, C19orf25, C1GALT1C1, C6orf120, C6orf89, CADM1, CAP2, CAPN5, CAPZA2, CASZ1, CAV1, CAV2, CBFA2T2, CD151, CD59, CD63, CD68, CD81, CDA,
CDC42EP1, CDC42EP3, CDC42SE2, CDH13, CELSR1, CENATAC, CEP41, CEPT1, CHM, CLN3, CLTC, CMTM7, CNIH4, CNN3, CNOT7, CNTNAP1, COL4A1, COL5A1, COL6A2, COL6A3, COLGALT1, COPE, COQ3, CORO1B, CPA4,
CPNE1, CRADD, CRTAP, CSNK2B, CSPP1, CTIF, CTSA, CTSD, CUEDC1, CUL7, CUTA, CYB5R3, DAGLB, DCBLD2, DGAT1, DHCR24, DIP2A, DNAJC16, DOLK, DPM1, DTNB, DUSP12, DYNLT3, EDIL3, EGFR,
EHD2, EIF6, EMC9, EMD, EML1, ENG, ENPP1, ENTPD6, EPC1, EPDR1, EPG5, EPHA2, EPHB2, ERAP2, ESYT1, EVI5, EXOC4, EXT2, FAAP100, FADS1, FADS2, FADS3, FAM114A1, FAM120C, FAM50A,
FAR1, FBXL20, FBXO11, FBXO21, FBXO44, FBXW2, FBXW9, FCER1G, FCHSD1, FDFT1, FDPS, FKBP2, FLCN, FLNA, FLNB, FOXO3, FRMD6, FTH1, GABARAPL1, GALNT10, GBA1, GEMIN7, GGCX, GLIPR1, GNA11,
GNAI2, GNAO1, GNB1, GNB4, GNG12, GNS, GORASP1, GPN2, GPX8, GRB10, GRN, GSTM3, GSTM4, GTF2IRD1, H6PD, HABP4, HCCS, HECA, HIBADH, HIGD2A, HLA-G, HPCAL1, HPS5, HRNR, HSPB1,
IFT46, IFT57, IL6ST, ISG15, ITFG1, ITGA3, ITGA5, ITGB8, ITM2B, ITM2C, JMJD7, KCTD9, KDM6A, KIAA1191, KPNA3, L1CAM, LAMB1, LAMP2, LANCL2, LARP6, LATS1, LEMD2, LETMD1, LGALS1, LHFPL2,
LMTK2, LOXL2, LPP, LRP10, LRP8, LSS, LYST, MAGOH, MAN1B1, MAN2B2, MANSC1, MAT2B, MAVS, MCM8, ME3, MEST, MET, MGAT2, MGAT4B, MGST1, MICAL2, MICALL2, MMP14, MOCS2, MOXD1,
MSRB2, MTCH2, MTNAP1, MVP, MYADM, MYL6, MYO1C, MYO9A, MYOF, NBEA, NCEH1, NDEL1, NDFIP1, NDRG3, NDUFA1, NEU1, NF2, NFIX, NHSL3, NMT2, NOMO2, NPC1, NRP1, NSDHL, NSMAF,
NTAQ1, NUDT18, NUTF2, OSBPL2, OSTC, P2RX4, P3H1, P3H2, P4HA2, P4HTM, PAIP1, PAM, PARS2, PBXIP1, PDGFRB, PDHB, PDLIM1, PDLIM4, PDLIM7, PDP1, PGLS, PGRMC2, PHAF1, PHF12, PHF21A,
PHLDB2, PIGG, PIGS, PIGT, PLD1, PLOD1, PLOD2, PLXNA1, PLXNA2, POFUT2, POLI, POR, PPP1CB, PPP1R11, PPP2R3A, PRAF2, PRKAA1, PRKAG2, PROCR, PRSS23, PRUNE2, PSMB8, PSMD6, PSMF1, PSMG4,
PTBP3, PTGFRN, PTK7, PTPRG, PTPRK, PVR, PXK, PXMP4, QPCTL, RAB1B, RAB31, RAPH1, RBBP7, RBFOX2, RBM15B, RBPMS, RCE1, REEP4, RELL1, REPS2, REST, RGL2, RIC8B, RICTOR, RNF123,
RNF13, RNF149, RNF170, RNH1, RPF1, RPL15, RPL26L1, RPL27A, RPL30, RPN2, RPS27L, RPS29, RPS3A, RPS4X, RRAS, RTN4, RTTN, RUFY2, S100A6, SARAF, SAV1, SBF2, SCAP, SDC2, SDF2,
SEC13, SEC14L2, SEC23A, SEC61G, SEMA3C, SENP6, SEPTIN2, SERPINB6, SFXN1, SFXN3, SH3BGRL3, SH3BP4, SHB, SHKBP1, SIK2, SLC12A4, SLC12A9, SLC16A3, SLC23A2, SLC2A1, SLC2A6, SLC30A5, SLC30A7, SLC38A2, SLC38A9,
SLC39A8, SLC5A3, SLC61A1, SLC6A6, SLC75A1, SLC9A6, SMPD1, SMS, SMUG1, SNRPE, SNTB2, SNX14, SNX21, SNX24, SNX33, SNX4, SNX7, SNX9, SPCS1, SPG21, SQLE, SQSTM1, SREBF2, SRGAP1, ST7,
STARD13, STEAP3, STOML2, STRA6, STT3A, STXBP1, SURF4, SYNJ2, SYNPO, SYPL1, TAF5L, TBX3, TECR, TFAP2A, TGFBI, THY1, TIMM17B, TIMP2, TINAGL1, TM4SF1, TMEM134, TMEM161A, TMEM161B, TMEM41B, TMEM43,
TMEM59, TNFAIP2, TNRC18, TNRC6C, TNS3, TOMM40, TPCN1, TPRG1L, TRERF1, TRIM14, TRIM47, TRIO, TTPAL, TUBA1C, TUBAL3, TUBB4B, TUBB6, TUFT1, TWF1, TXNRD1, UAP1L1, UBE2N, UBL7, UBXN2A, UCK1,
UCKL1, UGCG, URGCP, URM1, USP30, USP40, USP6NL, VAMP3, VANGL1, VAPA, VASN, VCP, VPS26A, VPS54, WBP2, WDR1, WDR45B, WDSUB1, WFS1, WLS, XYLT2, YIF1A, YIPF5, ZBTB2, ZDHHC17,
ZER1, ZFPL1, ZFYVE9, ZMYM1, ZNF346
